Organism: Mus musculus
Source: miEAA, miRWalk GO mature

microRNAs (5):
- mmu-miR-136-5p
- mmu-miR-7b-5p
- mmu-miR-324-3p
- mmu-miR-24-3p
- mmu-miR-9-5p

microRNA set: GO0015379 potassium:chloride symporter activity
